abnormal pancreatic alpha cell mass
Mus musculus, Mouse Genome Informatics, Mammalian Phenotype annotations of single-gene genotypes

anomaly in the total physical bulk or volume of a pancreatic alpha cell compared to the normal state

Identifier: MP:0030587
Synonyms: abnormal glucagon-secreting cell mass; abnormal pancreatic A cell mass
Parent terms: is a abnormal pancreatic alpha cell morphology
Child terms with annotated genes: decreased pancreatic alpha cell mass (2); increased pancreatic alpha cell mass (5)

Genes whose perturbation gives this phenotype (1):
- Il6 (interleukin 6): Il6<tm1Kopf>/Il6<tm1Kopf> PMID:18719127

Further genes annotated to more specific terms (7):
Pdx1, Sox9, Ripply3, Slc2a2, Gdf11, Gcgr, Pcsk2
